Organism: Xenopus tropicalis
Source: Alliance of Genome Resources disease annotations
Evidence codes: IEA electronic annotation

Associated genes (1):
- dicer1 (dicer 1, ribonuclease III): implicated via orthology, IEA based on DICER1 (Hsa)

Disease: multinodular goiter
A goiter characterized by a multinodular enlargement of the thyroid gland.
Identifier: DOID:0050489
Parent terms: is a nodular goiter
